Disease: long QT syndrome
Species: Rattus norvegicus
Database: Alliance of Genome Resources disease annotations
Description: An autosomal genetic disease that is characterized by delayed repolarization of the heart following a heartbeat increases the risk of episodes of torsade de pointes (TDP, a form of irregular heartbeat that originates from the ventricles).
Identifier: DOID:2843
Synonyms: long Q-T syndrome; LQT; PROLONGED QT INTERVAL
Parent terms: is a intrinsic cardiomyopathy; is a congenital heart disease; is a syndrome; is a Cardiac Arrhythmias
Child terms with annotated genes: Andersen-Tawil syndrome (1); Timothy syndrome (4); long QT syndrome 16 (1); long QT syndrome 1 (1); long QT syndrome 2 (3); long QT syndrome 3 (1); long QT syndrome 5 (1); long QT syndrome 6 (1); long QT syndrome 8 (1); long QT syndrome 9 (1); long QT syndrome 10 (1); long QT syndrome 11 (1); long QT syndrome 12 (1); long QT syndrome 13 (1); long QT syndrome 14 (1); long QT syndrome 15 (1); Jervell-Lange Nielsen syndrome (2)
Evidence codes: IAGP association of genotype and phenotype; IEA electronic annotation

Associated genes (14):
- Kcnh2 (potassium voltage-gated channel subfamily H member 2): implicated via orthology, IEA based on KCNH2 (Hsa), unc-103 (Cel)
- Arhgap36 (Rho GTPase activating protein 36): implicated via orthology, IEA based on rga-6 (Cel)
- Kcnq2 (potassium voltage-gated channel subfamily Q member 2): implicated via orthology, IEA based on KCNQ (Dme), kqt-1 (Cel)
- Kcnh6 (potassium voltage-gated channel subfamily H member 6): implicated via orthology, IEA based on kcnh6a (Dre), unc-103 (Cel)
- Snta1 (syntrophin, alpha 1): implicated via orthology, IEA based on SNTA1 (Hsa)
- Kcne2 (potassium voltage-gated channel subfamily E regulatory subunit 2): implicated via orthology, IEA based on KCNE2 (Hsa)
- Arhgap6 (Rho GTPase activating protein 6): implicated via orthology, IEA based on rga-6 (Cel)
- Kcnq3 (potassium voltage-gated channel subfamily Q member 3): implicated via orthology, IEA based on KCNQ (Dme), kqt-1 (Cel)
- Scn5a (sodium voltage-gated channel alpha subunit 5): implicated via orthology, IEA based on SCN5A (Hsa)
- Kcnq1 (potassium voltage-gated channel subfamily Q member 1): implicated, IAGP (Kcnq1<dfk>) PMID:16368876; IAGP PMID:16368876 | implicated via orthology, IEA based on KCNQ1 (Hsa), kqt-3 (Cel); IEA based on KCNQ1 (Hsa)
- Kcnq5 (potassium voltage-gated channel subfamily Q member 5): implicated via orthology, IEA based on KCNQ (Dme), kqt-1 (Cel)
- Kcne1 (potassium voltage-gated channel subfamily E regulatory subunit 1): implicated via orthology, IEA based on KCNE1 (Hsa)
- Kcnh7 (potassium voltage-gated channel subfamily H member 7): implicated via orthology, IEA based on unc-103 (Cel)
- Ank2 (ankyrin 2): implicated via orthology, IEA based on ANK2 (Hsa)

Further genes annotated to more specific terms (13):
Akap9, Alg10, Cacna1c, Cacna1d, Cacna1f, Cacna1s, Calm1, Calm2, Calm3, Cav3, Kcnj2, Kcnj5, Scn4b
